# Muscle Hypertonia

Organism: Homo sapiens
Source: DisGeNET, all sources
Class: Finding

Score 0.3 or more (1):
OXT

Score 0.1 to 0.3 (196):
ACOX1, SLC25A4, APP, ATP5F1D, ATP7A, BCKDHA, BCKDHB, BMPR1A, BRAF, BTD, CACNA1A, LYST, CP, DBT, DCX, DHCR7, CYB5R3, DKC1, DMPK, DPAGT1, DPYD, DYRK1A, TOR1A, EIF2S3, ERCC1,
ERCC2, ERCC5, ERCC6, ERF, EYA1, EZH2, FKTN, GALC, GAMT, GBA1, GLRA1, GLRB, GM2A, GRIN2A, GRIN2D, MSH6, H1-4, HEXA, HLCS, HNRNPH2, HSPG2, RBPJ, KCNA1, KCNQ2, KCNQ3,
KRAS, LAMA2, EPCAM, MGAT2, MIPEP, MLH1, KMT2A, MSH2, MYO5A, NDP, NOTCH1, OGDH, OTX2, PAH, PARN, PAX1, PCBD1, PIK3CA, PITX3, PMS1, PMS2, POLG, PRF1, PSAP, PSEN1,
PSEN2, PSPH, PTS, QDPR, RAB27A, RAD21, RANBP2, RPS20, SCN2A, SCN4A, SCN8A, SLC1A4, SLC6A3, SLC6A8, SLC6A9, SORL1, SOX10, SUOX, TERT, TGFBR2, TP53, TTPA, SMC1A, NAA10, LAGE3,
PLA2G6, CASK, CDK13, EED, KYNU, SMC3, SLC6A5, LARGE1, CRLF1, ADGRG1, PLAA, ITM2B, EIF2AK3, KMT2B, MFN2, HUWE1, ALG3, GPHN, ABCA7, TUBB4A, TOMM40, POMT1, EBP, PLK4, WDR4,
AFG3L2, POLR3A, PLPBP, POLG2, RNF13, FAN1, NFASC, ARHGEF9, ADNP, ATP13A2, CLCF1, NIPBL, COG4, NECAP1, TINF2, MLH3, TUBGCP4, HTRA2, GMPPB, POMT2, PSAT1, RRM2B, TPRKB, OTUD6B, RTEL1,
TREM2, MAGEL2, DLL4, TMEM106B, NCAPG2, PHIP, PNPO, SETD5, POMGNT1, OSGEP, VAC14, NUP133, HDAC8, KMT2E, DNAJC12, TWNK, COQ9, NUP107, ARHGAP31, DOCK6, ZSWIM6, IFIH1, IRF2BPL, SEMA4A, ARV1,
ACD, FTO, MBOAT7, FKRP, SLC19A3, ASXL3, TRAF7, ATAD1, WDR73, TUBGCP6, PRRT2, TP53RK, TANGO2, VPS37A, B3GALNT2, ARX, BRAT1, TSEN54, EOGT, SLC6A19, LINC02245

UMLS: C0026826
